benzoate transport
Candida parapsilosis CDC317, Gene Ontology annotations

The directed movement of benzoate, the anion of benzoic acid (benzenecarboxylic acid) into, out of or within a cell, or between cells, by means of some agent such as a transporter or pore.

Identifier: GO:0042919
Parent terms: is a monocarboxylic acid transport
Aspect: biological process
Evidence codes: IMP mutant phenotype

Genes annotated directly (4):
- HBT1: acts upstream of or within, IMP PMID:28827635
- HBT2: acts upstream of or within, IMP PMID:28827635
- HBT3: acts upstream of or within, IMP PMID:28827635
- HBT4: acts upstream of or within, IMP PMID:28827635
